Organism: Homo sapiens
Source: miEAA, NPInter mature

microRNAs (1):
- hsa-miR-106a-3p

microRNA set: HAS2-AS1
